Set: si7A endothelial cells
Species: Homo sapiens
Database: Enrichr library Enrichr Users Contributed Lists 2020
Set type: gene lists contributed by users
Resource: https://maayanlab.cloud/Enrichr

Genes (1351):
A4GALT, AAK1, ABCA6, ABCA9, ABCG2, ABHD12, ABLIM1, ABLIM3, ACADM, ACAT2, ACE, ACOT1, ACOT2, ACOT7, ACTG1, ACTN1, ADAM15, ADAM19, ADAMTS1, ADAMTS9, ADAR, ADCY4, ADD3, ADH5, ADM,
ADORA2A, ADSL, AGPAT2, AGPS, AGRN, AIFM1, AKAP12, AKR1A1, ALDH18A1, ALDH1A1, ALDH3A1, ALDH9A1, ALDOA, ALKBH5, AMMECR1L, AMOTL2, ANKHD1, ANKHD1-EIF4EBP3, ANKRD1, ANKRD13B, ANKRD28, ANKRD40, ANKRD46, ANTXR1, ANXA1,
ANXA3, AP3M2, APH1A, APOL1, APOL2, AQP1, AQP3, ARF1, ARF6, ARFGAP2, ARGLU1, ARHGAP24, ARHGAP31, ARHGEF10, ARHGEF17, ARHGEF28, ARIH2, ARL4D, ARL5A, ARL6IP1, ARPC1B, ARPC5, ARRDC2, ARRDC3, ART4,
ASAP1, ASB3, ASB6, ASPH, ASRGL1, ASS1, ATF2, ATF4, ATG3, ATG4C, ATG9A, ATOH8, ATP11C, ATP13A2, ATP1A1, ATP1B3, ATP2A2, ATP5F1A, ATP5F1C, ATP5MF, ATP5MG, ATP5MGL, ATP5PO, ATP6V1B2, ATP6V1C2,
ATP6V1F, ATP8B2, ATRX, ATXN7L3B, AXL, B3GNT2, B4GALT1, B4GALT2, B4GALT5, B4GAT1, B9D1, BAG6, BAK1, BBS7, BCAS3, BCAT1, BCCIP, BCKDHA, BCL10, BCL6, BCL7C, BGN, BICD2, BIN1, BIRC8,
BLMH, BMP2, BMP4, BMP6, BNIP3, BNIP3L, BRD1, BRD2, BRF1, BSCL2, BTBD1, BTBD10, BTBD2, BTF3, C1GALT1C1, CABLES1, CALCOCO2, CALCRL, CALD1, CANX, CAPN1, CAPN2, CASP7, CASP8AP2, CAVIN2,
CBFB, CBR3, CBX3, CBX6, CCDC124, CCDC47, CCDC59, CCDC69, CCDC71L, CCM2L, CCNB1IP1, CCNB2, CCNI, CCNL1, CCNY, CCT2, CCT3, CD2BP2, CD302, CD47, CD55, CD59, CD9, CDC20, CDC25B,
CDC42EP1, CDC42EP3, CDC42EP4, CDC42EP5, CDCA2, CDCA8, CDH13, CDH2, CDH5, CDK16, CDK7, CDKN1B, CELF1, CEMIP2, CENPX, CEP112, CEPT1, CERK, CETN2, CFH, CFLAR, CHCHD5, CHD2, CHD3, CHD4,
CHFR, CHMP1A, CHMP3, CHMP4B, CHMP4BP1, CHST15, CHTOP, CIPC, CISD1, CITED2, CLDN15, CLEC14A, CLEC3B, CLIC4, CLNS1A, CLPB, CLPTM1, CLTB, CLU, CMTM6, CNOT6L, CNOT8, CNOT9, CNPY2, CNTNAP1,
CNTNAP3, CNTNAP3B, CNTNAP3C, COG3, COG4, COL13A1, COL18A1, COL8A1, COMT, COPA, COPE, COPS3, COPS9, COX16, COX4I1, COX6C, CPAP, CPD, CPNE7, CPNE8, CPQ, CPSF1, CPT1A, CRCP, CREB3,
CRTAP, CS, CSDE1, CSNK1E, CSNK1G1, CSNK2A2, CSRP2, CTDSP2, CTHRC1, CTIF, CTNNA1, CTNNAL1, CTNNBIP1, CTSC, CTSF, CTSL, CTSV, CTSZ, CTTN, CUL7, CUX1, CXCL16, CXXC5, CYB561A3, CYB5R1,
CYBRD1, CYP51A1, CYSTM1, CYYR1, DAAM1, DARS2, DCAF13, DCAKD, DCK, DCP2, DCTN3, DCTPP1, DDB1, DDIT4, DDR2, DDX17, DDX39B, DDX3Y, DDX49, DDX52, DEPP1, DHCR24, DHH, DHRS3, DIAPH2,
DIP2B, DKK1, DLC1, DLG1, DLGAP5, DMXL1, DNAJA4, DNAJB1, DNAJC4, DNM2, DOCK4, DOCK6, DOCK9, DPH7, DPM2, DPP9, DPYSL4, DRG2, DSEL, DTNBP1, DTX3L, DUSP1, DUSP23, DUSP5, DYNC1H1,
DYNLT1, DYNLT3, DYRK4, DYSF, EBP, ECHS1, ECI2, ECM1, EDN1, EEA1, EFEMP1, EFEMP2, EFNB1, EGLN2, EHD2, EIF1AX, EIF1AY, EIF2A, EIF2B3, EIF2S1, EIF3D, EIF3H, EIF3J, EIF3L, EIF4A2,
EIF4E2, EIF4G2, EIF4H, ELN, ELOC, ELOF1, EMC6, EMC7, EMD, EMP3, ENC1, ENDOD1, ENY2, EPAS1, ERBB2, ERCC1, ERCC6, ERF, ERG28, ERGIC3, ERP29, ERRFI1, ESM1, ESYT1, ESYT2,
ETNK1, ETS2, EVA1A, EXOC6, EXTL3, EZR, F2R, F2RL1, FABP4, FABP5, FABP5P3, FADD, FADS1, FADS2, FAM167B, FAM177A1, FAM199X, FAM43A, FAM53B, FAR1, FAS, FBXO11, FBXW2, FBXW7, FCGRT,
FDPS, FEM1C, FERMT3, FGD4, FGGY, FHL2, FIBP, FKBP11, FKBP4, FKBP8, FLI1, FN1, FN3KRP, FOXC1, FOXO1, FSCN1, FSTL1, FUBP3, FUNDC1, FXYD2, FYRD1, FZD4, FZD8, GAA, GADD45B,
GALNT11, GALNT15, GALNT2, GAMT, GAPDH, GAS5, GBE1, GDF6, GFPT2, GID8, GIMAP1, GIMAP4, GIMAP7, GIMAP8, GJA4, GLIPR1, GLRX5, GLS, GLTP, GLUD1, GLUD2, GMDS, GMPR2, GNA14, GNG11,
GNPNAT1, GOLGA3, GOSR2, GPAA1, GPAT3, GPR161, GPR75-ASB3, GPX4, GPX8, GRAMD1A, GRAP, GRAPL, GSDMC, GSN, GSR, GSTM3, GTF2H3, GTF3A, GTPBP6, GUCD1, HACD1, HADHB, HCFC1R1, HDAC1, HDAC2,
HDAC6, HDGF, HDGFL3, HDHD2, HEATR5A, HEBP1, HEG1, HEXA, HHEX, HHIP, HIP1, HM13, HMGCS1, HMGN1, HMGN2, HMGN3, HMOX1, HMOX2, HNRNPA0, HNRNPA1, HNRNPA1L2, HNRNPA1L3, HNRNPAB, HNRNPF, HNRNPH1,
HNRNPM, HP1BP3, HPCAL1, HRCT1, HS3ST1, HSD17B11, HSD17B7, HSP90B1, HSP90B2P, HSPA1B, HSPA9, HSPB1, HSPB8, HSPG2, HTATIP2, HYAL1, HYAL2, HYI, IAH1, ICAM1, ID3, IDH2, IDH3B, IER3IP1, IER5,
IFFO2, IFI27, IFI27L1, IFI27L2, IFITM1, IFITM2, IFITM3, IFRD1, IGBP1, IGBP1C, IGFBP5, IGFBP6, IGFBP7, IL15RA, IL6, INKA1, INKA2, INPP5F, INPP5K, INSIG1, INSR, IPO13, IRAK1, IREB2, IRF2BP2,
ISG20, IST1, ITCH, ITGA3, ITGA5, ITGB5, ITM2B, ITPKB, ITPR3, ITPRID2, ITPRIP, ITSN1, IVNS1ABP, JAG1, JAK1, JPT2, JTB, JUNB, JUND, KAT5, KAT7, KCNN4, KDELR1, KDELR2, KIF1B,
KLF13, KLF2, KLF4, KLHDC3, KLHL42, KRAS, KRT10, KTN1, LAMA4, LAMA5, LAMB3, LAMC1, LANCL1, LARP4, LARP7, LCLAT1, LCN10, LCN6, LDB2, LFNG, LGMN, LHFPL6, LIMA1, LIMD2, LIPA,
LLGL1, LMNA, LMNB2, LPCAT4, LRIG1, LRP6, LRRC1, LRRC8A, LRRFIP2, LSM1, LSM12, LSM14A, LSM2, LSM4, LSM7, LTBP1, LTBP2, LTBP3, LXN, LY96, LYAR, LYPD1, LYPD5, LYVE1, MAGED1,
MAGED2, MAN1A1, MAN2C1, MAOA, MAP1B, MAP1LC3A, MAP3K11, MAP3K7, MAP4K3, MAP4K4, MARCKS, MARCKSL1, MAT2B, MATR3, MBNL1, MCC, MCUB, MDH2, ME1, ME2, ME3, MED12, MEDAG, MEIS2, METRNL,
METTL9, MFSD11, MGLL, MGP, MGST1, MIS12, MIS18BP1, MKNK1, MLF2, MLLT11, MLX, MMP16, MMRN1, MOAP1, MOB4, MPLKIP, MPP1, MPZL2, MRAP2, MRM3, MRPL21, MRPL3, MRPL32, MRPL33, MRPL37,
MRPL39, MRPL46, MRPL48, MRPS24, MRPS25, MRPS28, MSMO1, MT-CO2, MT1X, MT2A, MTCH2, MTF2, MTFR1L, MTG1, MTMR11, MTOR, MTPN, MTSS1, MVK, MYADM, MYBL2, MYD88, MYL6, MYO10, MYO6,
MYORG, NAA20, NAA38, NAA80, NACA, NAGA, NAMPT, NAP1L1, NAPG, NASP, NAT14, NCAPD2, NCF2, NCKAP1, NCOA1, NCOA6, NDRG1, NDRG4, NDUFA10, NDUFA11, NDUFA13, NDUFA3, NDUFB11, NDUFC1, NDUFC2,
NDUFC2-KCTD14, NDUFS8, NFAT5, NFE2L3, NFIB, NFKBIA, NFS1, NHSL3, NIFK, NINJ1, NIPAL3, NKTR, NME1-NME2, NME2, NME2P1, NNMT, NOA1, NOMO1, NOMO2, NOMO3, NOP53, NOP56, NOS3, NPC1, NPEPL1,
NPEPPS, NPM1, NPTN, NR2F1, NR3C1, NRGN, NRP1, NRP2, NSA2, NSMCE2, NT5C3B, NT5DC2, NUAK1, NUDT21, NUP160, NUP37, NUP43, NUTF2, OAF, OAS1, OAZ1, OAZ3, OBSL1, OCIAD2, OMA1,
OPA1, ORAI1, ORMDL2, OSBPL3, OSTC, OXA1L, OXCT1, P3H3, P3H4, P4HA3, PABPC1, PABPC3, PAFAH2, PALB2, PALLD, PALMD, PAM, PAPSS2, PBK, PBXIP1, PCCB, PCMTD1, PCNT, PCSK7, PCYT1A,
PDCD11, PDCD4, PDCD5, PDE7B, PDGFA, PDGFB, PDGFD, PDIA4, PDK4, PDLIM7, PDZD11, PEBP1, PECAM1, PELI1, PELO, PEPD, PERP, PFDN5, PFKM, PFKP, PGRMC2, PHACTR2, PHLDA3, PHYH, PI16,
PI4KA, PIBF1, PICALM, PIGN, PIGT, PITHD1, PKM, PKP4, PLAC9, PLAT, PLAU, PLAUR, PLEKHA8, PLEKHA8P1, PLEKHG4, PLEKHJ1, PLEKHO2, PLK2, PLOD1, PLOD3, PLPBP, PLPP1, PLPP3, PLS3, PLVAP,
PMAIP1, PMP22, PNISR, PNN, PNP, PNPLA6, PODXL, POLG, POLR2C, POLR2G, POP4, POP5, POSTN, PPA2, PPARG, PPIE, PPP1CA, PPP1CC, PPP1R14B, PPP1R15B, PPP1R3B, PPP2R2A, PPP2R5B, PPP3CA, PQBP1,
PRC1, PRDX2, PREX2, PRICKLE1, PRKAR2A, PRKCSH, PRMT1, PRMT5, PROCR, PROX1, PRPF6, PRR15, PRRC1, PRSS1, PRSS2, PRSS3, PRSS3P2, PSMA6, PSMB2, PSMB3, PSMC1, PSMC5, PSMF1, PTDSS1, PTEN,
PTGR1, PTHLH, PTPN4, PTPRG, PTRH1, PTTG1, PTTG1IP, PTTG2, PTTG3P, PTX3, PUS7, PXMP2, PYCARD, PYCR1, PYURF, QPCT, R3HDM2, RAB10, RAB22A, RAB27A, RAB32, RAB5IF, RAB6A, RAB6C, RAB6D,
RAB7A, RABIF, RAC1, RAC2, RACK1, RAI14, RALGAPA2, RAN, RANBP2, RARS2, RASGRP3, RBCK1, RBM3, RBM33, RBM5, RBMX, RBMX2, RBSN, RCBTB2, RDH10, REEP3, RER1, RETSAT, REV3L, RFK,
RGS5, RHOB, RHOC, RHOD, RHOQ, RIOK3, RMDN3, RNASE1, RND3, RNF103-CHMP3, RNF123, RNF130, RNF144B, RNF152, RNF216, ROMO1, RPL11, RPL12, RPL13A, RPL15, RPL18, RPL18A, RPL22, RPL23, RPL23A,
RPL24, RPL27, RPL27A, RPL28, RPL3, RPL35A, RPL36, RPL36A, RPL37, RPL39, RPL4, RPL7, RPL7A, RPL8, RPLP0, RPLP0P6, RPLP1, RPS11, RPS12, RPS14, RPS16, RPS17, RPS18, RPS2, RPS20,
RPS21, RPS23, RPS24, RPS25, RPS27, RPS27A, RPS28, RPS29, RPS4X, RPS5, RPS6KA2, RPS7, RPS8, RPS9, RPSA, RPSA2, RPUSD4, RRP36, RSL24D1, RTF2, RTN3, RUNX1T1, RXRA, S100A11, S100A13,
S100A16, S100A3, S100A4, S100A6, SAMD9L, SAMM50, SAP30, SAR1B, SARAF, SASH1, SAT1, SAV1, SCAP, SCARF1, SCD, SCP2, SDF4, SEC11A, SEC14L1, SEC14L2, SEC61G, SEC63, SELE, SELENOF, SELENOK,
SELENON, SELL, SELP, SEMA6B, SENP3, SERF2, SERINC2, SERPINB1, SERPINB6, SERPINE1, SESN1, SF3A1, SF3A2, SF3B1, SFR1, SFT2D1, SFXN1, SH3BGRL3, SH3BP5, SHB, SHISA3, SHISA4, SHMT2, SIVA1, SLBP,
SLC12A6, SLC1A5, SLC25A1, SLC25A13, SLC25A29, SLC25A36, SLC2A14, SLC2A3, SLC33A2, SLC35B4, SLC35D2, SLC39A10, SLC41A3, SLC48A1, SLC71A2, SLCO2A1, SLCO4A1, SLK, SMAD5, SMAGP, SMARCA2, SMARCC1, SMIM15, SMIM20, SMIM30,
SMS, SMURF1, SNHG3, SNHG8, SNHG9, SNN, SNPH, SNRNP25, SNRNP70, SNRPB2, SNRPE, SNRPF, SNX9, SOCS3, SOX13, SOX4, SOX7, SP100, SPAG5, SPG7, SPHK1, SPINDOC, SPR, SPRYD3, SPTBN1,
SPTSSA, SQLE, SQSTM1, SREBF2, SRGN, SRPX2, SRSF2, SRSF3, SRSF8, SRSF9, SRXN1, SS18L2, SSU72, ST13, ST13P4, ST13P5, ST8SIA4, STAB1, STAG1, STAT5B, STAT6, STAU2, STC1, STRIP2, STX12,
STXBP1, SULF1, SULF2, SULT1A1, SULT1A2, SULT1A3, SULT1A4, SUMF2, SUPT5H, SVBP, SYNJ1, SYNJ2, SYT11, TACC1, TADA3, TAF11, TAF13, TANC2, TAOK1, TAP1, TAX1BP3, TBC1D2, TBC1D22A, TBC1D2B, TBC1D9,
TBCD, TBX20, TCEAL8, TCEAL9, TCF25, TCIM, TCN2, TCP1, TCTA, TECPR1, TEK, TFPI2, TFRC, TGFB1, TGM2, THAP11, THBD, THBS1, THEM6, THOC7, THRAP3, THSD1, TIA1, TIE1, TIMM13,
TINAGL1, TIPE1, TIPE3, TM4SF1, TM9SF1, TMBIM1, TMCC3, TMED1, TMED5, TMEM161A, TMEM204, TMEM267, TMEM35B, TMEM37, TMEM50A, TMEM59, TMEM98, TMT1A, TMTC3, TMTC4, TNFRSF10A, TNFRSF10B, TNFRSF10C, TNFRSF10D, TNFRSF12A,
TNFRSF1B, TNFRSF21, TNFSF18, TNFSF4, TOB1, TOMM22, TOMM70, TOP1MT, TP53, TPM1, TPM3, TPM4, TPST2, TPTEP2-CSNK1E, TRAF2, TRAF4, TRAF7, TRIB3, TRIM21, TRIM27, TRIM69, TRIP6, TRMT1L, TRNP1, TRNT1,
TSC22D1, TSC22D3, TSEN34, TSPAN15, TSPAN3, TSPAN6, TSPAN7, TSPYL1, TSPYL6, TSTD1, TTC13, TTC21B, TTC3, TTLL12, TUBB2A, TUBB6, TUSC2, TXNRD1, UBA3, UBA5, UBA52, UBE2H, UBE2Q2, UBE2W, UBE2Z,
UBL7, UBR4, UBTD1, UCHL1, UFD1, UFSP2, UGP2, ULBP1, ULBP2, ULBP3, UNG, UQCR11, UQCRC2, UROS, USP12, USP22, USP47, USP5, UXT, VANGL1, VASH1, VAT1, VDAC2, VEPH1, VGLL4,
VIM, VPS13A, VPS25, VPS26B, VPS35L, VPS4B, VPS51, VWF, WDR1, WDR43, WDR5, WFS1, WLS, WRNIP1, WSB1, WWP1, XBP1, XIAP, XPC, XXYLT1, YARS2, YBEY, YIF1B, YIPF3, YPEL3,
YWHAH, YWHAQ, ZBTB38, ZBTB41, ZC3H7A, ZC3HAV1, ZCCHC10, ZDHHC12, ZDHHC7, ZFAND2A, ZFAS1, ZFP36L1, ZFP62, ZFYVE9, ZHX1, ZMYM3, ZMYND19, ZNF143, ZNF202, ZNF22, ZNF282, ZNF322, ZNF326, ZNF410, ZNF800,
ZNFX1
